Set: Paraventricular hypothalamic nucleus
Species: Mus musculus
Database: Enrichr library Allen Brain Atlas
Set type: genes expressed above or below the brain average in a brain structure
Resource: http://www.brain-map.org/

Up-regulated or higher (301):
Stard4, Grtp1, Itih3, Hyou1, Hap1, Pam, Slitrk6, Gjd4, Gpld1, N4bp2, Ctss, Ints8, Dapl1, Canx, Acadsb, Huwe1, Cnn2, Rcn1, Timm50, Smad5, Srp72, Slc9a3, Rxfp3, Peg10, Slc37a1,
Asl, Adgrg1, Exoc3, Bub3, Lrrc36, Exosc6, Fis1, Acsm5, Tmx1, Rpl10, Oxt, Vat1, Pcsk1, Galr1, Laptm5, Gns, Hook2, Mesd, Aldh4a1, Commd8, Rps3, LOC728763, Gpc3, Sema6c, Samd14,
Nktr, Gpr17, Gsx1, Tmem212, Gal, Kcna5, Tro, Gprc5c, Pcdh17, Nova1, Slc1a3, Tm2d3, Usp22, Pdxk, Spef2, Tmx4, Glp1r, Dlk1, Gabrq, Qpctl, Napepld, Rps12, Rbbp6, Mcfd2, Neu2,
Siglecl1, Trp53bp1, Avp, Pla2r1, Oprd1, Rhbdd2, Rbm6, Frat1, Ift172, Ddr1, Frmpd2, LOC728392, Gnai2, Clca2, Ece2, Calb2, Cst3, Spint2, Ifne, Gtf2h2, Tial1, Gdpd2, Zmym3, Dync2h1, Angpt1,
Gpr101, C20ORF27, Tmem41a, Calcr, Ern1, Foxj1, Gpx3, Baiap3, Arhgap36, Hspa5, Rpn1, Ttll8, Itgb3, Rpl35, Slc6a11, Adamts12, Rcn2, Trh, Pdia6, Camsap1, CTSV, Sgsm1, C1ORF54, Gpm6a, Get1,
CYP2J2, Fhl1, Mbd6, Tom1, Cd99l2, Gad2, Mef2a, Wsb1, Snx14, AW554918, Parp8, Eef1d, Arhgap27, Tra2b, Surf4, Marchf7, Gpr50, Fads2, Atp13a5, Ngb, Dnajc11, Magel2, Gem, Arl10, Cfap100,
Lbx1, Cfap52, Amy2b, Ccdc82, Scg2, Erp44, Otp, Dpy19l4, Zdbf2, Pcdh18, Slc33a2, Mlst8, C17ORF80, Mttp, Greb1, Fbxo10, Pgrmc2, Mzf1, Tent5a, Sox2, Slc2a1, Pmch, Dnai3, Tnpo1, Rnpc3,
Slc25a13, Aamp, Nrsn1, Necab1, Fam20b, Ccdc180, Kcnmb1, Atp13a4, Grik1, Cd8b1, Glra2, Krt8, Ate1, Trib3, Trpv2, Th, Sar1a, Coq8b, Cdh1, Dcaf7, Zcchc12, Ednra, Fktn, Pusl1, Dnajb9,
Aida, Tmem176a, Usp11, Rdh14, Gnl3l, Gabrg1, Nenf, Faim2, Xbp1, LOC100507656, Npb, Bahcc1, Vax1, Pgd, Stard3nl, Hsp90b1, Sdc2, C2ORF57, Cbln4, Pcsk1n, Prmt2, Rps2, Acadvl, Spcs2, Asb4,
Cadm1, Abat, Clec1b, Got1l1, HMP19, Lca5, Clu, Tpd52l1, Prpf4, Mageh1, Ddx39a, Rps8, Tmed3, Ssr4, Kcnh6, Ring1, Bscl2, Rsbn1l, Efcab9, Il4ra, Rpl19, Fign, Erp29, Cldn5, Ptprm,
Afp, Fcrla, S100pbp, Ucn3, Rgs5, Clcn5, Dynlt4, Tmem106c, Gap43, Mapk15, Cd200, Zfp57, Maob, Crh, Epm2aip1, Arsk, Esr2, Caprin2, Ly6h, Tm4sf20, Zswim2, Tmed4, Pdgfra, Cartpt, Aatf,
P2rx1, L1cam, Nnat, Tmem176b, Ppm1m, Spag16, Pitpnm1, Hdac7, Esr1, Fxyd6, Etfa, Glg1, Ly96, Gja1, Apoa5, Pgrmc1, Oprk1, KIAA1804, Podxl2, Ssr1, Pcbp4, Lfng, Tmco1, Unc5d, Sult6b1,
Sim1

Down-regulated or lower (300):
Plin3, Ubap1, Cfap251, Nfkbid, Tlx3, Syap1, Prickle3, Zng1, Krt71, Fanca, C8ORF82, Insc, Zfp526, Arid4b, Eri2, Phlda2, Clec12b, Ipp, Csrnp1, Ccdc85b, Cd226, Fitm2, Ubqln3, C2cd3, Hpd,
Rabgef1, Lcp2, Ranbp17, Actl7a, SLC22A25, Arl14, Hoxd1, Plscr5, Dnai1, A4gnt, Knl1, Tmem81, Cd14, Efl1, Magea10, Pigc, Zik1, Mcts1, Glrx3, Wasf3, Saxo4, Tiprl, Rara, Myo1f, Fbxw9,
Pbk, Arrdc2, Slc36a3, Oaz3, Dna2, Manea, Krt76, Kcnab3, Rassf6, C8b, Cyth4, Tpx2, Nat8, Porcn, Orc1, Sesn2, Rbpj, Hnf1b, Hoxb9, Prkag3, Depdc1a, Ppie, Ldhc, Hspb6, Gpr18,
Acsm4, Slc25a37, Tk1, Chad, Sertad3, Gdnf, Man2a1, LOC101928761, Micos10, Zfp217, Rbp7, Lama5, Duoxa2, Rttn, Zdhhc18, Arhgap15, Rnf182, Slc30a8, Skic3, B3gnt4, C7ORF62, Hnrnph2, Snap23, CCL13, Lrrc56,
Pgap6, Tbc1d22a, S100a14, Mindy2, Abcd2, Gxylt2, Plk1, Tmem87a, Vnn1, Asf1a, Ntng2, Cby2, Sftpa1, Alg1, Tas1r2, Crygd, C16ORF78, Dhps, Nlrp12, Anxa1, Cdx4, Uqcrq, Esf1, Tnfsf4, Osbpl7,
Or2c1, Mark2, Lig4, Mcm5, Irf2, Mab21l3, Ikzf5, Scn4b, C6ORF163, Csta1, Sftpd, Rbpms2, Kif17, Lrrk1, Atp8b1, Tmem170, Tmem60, Hltf, Slc13a4, C9ORF43, Hps3, Otc, Pdzd8, Clip1, Faf1,
Gna13, Ints6l, Rbak, Ulk4, Krt36, Cops9, Atg14, Plekho1, Chd9, Spic, Lrrc14b, Coq6, Ush1c, Sharpin, Lrba, Ocstamp, REN, Il33, Aifm2, Filip1l, Msh3, Ranbp6, Stab2, Hapln1, Arl6ip6,
Mmp2, Cela2a, Hyal2, Las1l, Wdr44, Psca, Hspb1, Rcor1, Zfp422, Itgb1bp1, Napsa, Tfdp2, Ccr7, Sigmar1, Ptpmt1, Neto2, Nrn1l, Acot9, Mamdc2, Cldn16, Bri3, Cyth1, Taf1b, Epgn, Ddx20,
Harbi1, Tbx19, Cfap70, Polr2h, Mrpl41, CYP2C8, Lrrc66, Stat5a, Mtpap, Haus3, Trim38, Gp9, Pofut1, Prkd2, Myo6, Ankrd29, Sec14l4, Eppk1, Ift20, Apaf1, Rnf144b, Cln8, Cabp2, Pgap3, C1ra,
Apobec2, Asgr1, Mcc, Ccdc102a, Cpn2, Gpr150, Mlxip, Plek, Nol8, Acot1, Pabpc1l, Eno3, Ccdc93, Padi2, Rbm28, Cldn14, Nmrk2, Ckm, Dlx5, Acox2, C7ORF49, Pskh1, Fpr2, Ube2b, Rab23,
Nr4a2, Zdhhc3, Marchf10, Tmem140, Dbp, Jakmip2, CYHR1, Ubr7, Zwilch, Blzf1, C8ORF58, Scfd2, Snf8, KIAA1614, Ffar3, C8ORF59, Dpp7, Tirap, Scx, Vti1a, Irf4, Fbxo27, Gins3, Gata6, Kazald1,
Pfkfb1, Nif3l1, Slc37a4, Zbtb43, Gpsm3, Zc3h4, Siah2, Uts2r, Tusc1, F13b, F9, Cyp27b1, Ankrd33, Thoc7, Tmc5, Suclg2, C1ORF159, Gcdh, Actn2, Mageb5, Tcaf2, Slc7a2, Lactb, Gml, Snx7
